Organism: Homo sapiens
Source: MSigDB 2026.2.Hs, Human Phenotype Ontology

Members (6):
- COL9A1 (collagen type IX alpha 1 chain)
- IRX5 (iroquois homeobox 5)
- NAV3 (neuron navigator 3)
- NSMCE2 (NSE2 SUMO ligase component of SMC5/6 complex)
- SPART (spartin)
- STRADA (STE20 related adaptor alpha)

Set: HP_HYPERPLASIA_OF_MIDFACE
Hyperplasia of midface. Abnormally anterior positioning of the infraorbital and perialar regions, or increased convexity of the face, or increased nasolabial angle. The midface includes the maxilla, the cheeks, the zygomas, and the infraorbital and perialar regions of the face [https://orcid.org/0000-0002-0736-9199, PMID:19125436]
Exact source: HP:0012371
